# phosphatidylinositol metabolic process

Organism: Homo sapiens
Source: Gene Ontology annotations
Aspect: biological process
Evidence codes: IBA biological aspect of ancestor; IDA direct assay; IEA electronic annotation; ISS sequence or structural similarity

The chemical reactions and pathways involving phosphatidylinositol, any glycophospholipid in which a sn-glycerol 3-phosphate residue is esterified to the 1-hydroxyl group of 1D-myo-inositol.

Genes annotated directly (10):
- IP6K3 (inositol hexakisphosphate kinase 3): involved in, IDA PMID:11502751
- PLA2G3 (phospholipase A2 group III): involved in, IDA PMID:28947740
- PLCB1 (phospholipase C beta 1): involved in, IDA PMID:9188725; ISS; IBA; IEA
- PLCB2 (phospholipase C beta 2): involved in, IDA PMID:9188725; IBA
- PLCB3 (phospholipase C beta 3): involved in, IDA PMID:9188725; IBA
- PLCD1 (phospholipase C delta 1): involved in, IDA PMID:9188725
- PLCG1 (phospholipase C gamma 1): involved in, ISS; IBA
- PLCH2 (phospholipase C eta 2): involved in, IDA (part of positive regulation of 1-phosphatidyl-1D-myo-inositol 4,5-bisphosphate biosynthetic process) PMID:25887399; IBA; IEA
- SYNJ1 (synaptojanin 1): involved in, ISS
- SYNJ2 (synaptojanin 2): involved in, IDA PMID:11084340

Genes annotated directly: involved in, IEA (17):
- PIP5KL1 (phosphatidylinositol-4-phosphate 5-kinase like 1)
- PIP4K2B (phosphatidylinositol-5-phosphate 4-kinase type 2 beta)
- PIP5K1B (phosphatidylinositol-4-phosphate 5-kinase type 1 beta)
- PIK3R5 (phosphoinositide-3-kinase regulatory subunit 5)
- PIP4K2C (phosphatidylinositol-5-phosphate 4-kinase type 2 gamma)
- PIP5K1A (phosphatidylinositol-4-phosphate 5-kinase type 1 alpha)
- PIP5K1C (phosphatidylinositol-4-phosphate 5-kinase type 1 gamma)
- OCRL (OCRL inositol polyphosphate-5-phosphatase)
- IPMK (inositol polyphosphate multikinase)
- IP6K2 (inositol hexakisphosphate kinase 2)
- MTMR8 (myotubularin related protein 8)
- DDHD1 (DDHD domain containing 1)
- PIPSL (PIP5K1A and PSMD4 like (pseudogene))
- PIP4K2A (phosphatidylinositol-5-phosphate 4-kinase type 2 alpha)
- MTMR6 (myotubularin related protein 6)
- GALR2 (galanin receptor 2)
- PIKFYVE (phosphoinositide kinase, FYVE-type zinc finger containing)

Genes annotated directly: involved in, IBA (6):
PLCB4 PLCE1 PLCG2 PLCH1 PLCL1 PLCL2

Further genes annotated to more specific terms (55):
- LCLAT1 (lysocardiolipin acyltransferase 1)
- PLA2G4D (phospholipase A2 group IVD)
- INPP5K (inositol polyphosphate-5-phosphatase K)
- INPP5J (inositol polyphosphate-5-phosphatase J)
- FIG4 (FIG4 phosphoinositide 5-phosphatase)
- PLA2G4E (phospholipase A2 group IVE)
- INPP4A (inositol polyphosphate-4-phosphatase type I A)
- MTMR3 (myotubularin related protein 3)
- BPNT1 (3'(2'), 5'-bisphosphate nucleotidase 1)
- DGKE (diacylglycerol kinase epsilon)
- PIP4P2 (phosphatidylinositol-4,5-bisphosphate 4-phosphatase 2)
- PITPNM3 (PITPNM family member 3)
- MTMR2 (myotubularin related protein 2)
- INPP5D (inositol polyphosphate-5-phosphatase D)
- MTMR7 (myotubularin related protein 7)
- MTMR1 (myotubularin related protein 1)
- MTMR4 (myotubularin related protein 4)
- PI4K2A (phosphatidylinositol 4-kinase type 2 alpha)
- BPNT2 (3'(2'), 5'-bisphosphate nucleotidase 2)
- INPP5A (inositol polyphosphate-5-phosphatase A)
- PITPNM1 (phosphatidylinositol transfer protein membrane associated 1)
- LPGAT1 (lysophosphatidylglycerol acyltransferase 1)
- INPP5B (inositol polyphosphate-5-phosphatase B)
- PI4KB (phosphatidylinositol 4-kinase beta)
- MTMR14 (myotubularin related protein 14)
- SACM1L (SAC1 like phosphatidylinositide phosphatase)
- PITPNM2 (phosphatidylinositol transfer protein membrane associated 2)
- PTEN (phosphatase and tensin homolog)
- PI4KA (phosphatidylinositol 4-kinase alpha)
- MTM1 (myotubularin 1)
- RUFY1 (RUN and FYVE domain containing 1)
- INPPL1 (inositol polyphosphate phosphatase like 1)
- CDIPT (CDP-diacylglycerol--inositol 3-phosphatidyltransferase)
- MTMR12 (myotubularin related protein 12)
- VAC14 (VAC14 component of PIKFYVE complex)
- PLEKHA4 (pleckstrin homology domain containing A4)
- SBF1 (SET binding factor 1)
- PLEKHA3 (pleckstrin homology domain containing A3)
- INPP1 (inositol polyphosphate-1-phosphatase)
- PLEKHA8 (pleckstrin homology domain containing A8)
- PLEKHA1 (pleckstrin homology domain containing A1)
- PIP4P1 (phosphatidylinositol-4,5-bisphosphate 4-phosphatase 1)
- MBOAT7 (membrane bound acylglycerophosphatidylinositol O-acyltransferase MBOAT7)
- INPP5F (inositol polyphosphate-5-phosphatase F)
- AGPAT5 (1-acylglycerol-3-phosphate O-acyltransferase 5)
- IMPA1 (inositol monophosphatase 1)
- INPP5E (inositol polyphosphate-5-phosphatase E)
- INPP4B (inositol polyphosphate-4-phosphatase type II B)
- CDS1 (CDP-diacylglycerol synthase 1)
- IMPA2 (inositol monophosphatase 2)
- TPTE2 (transmembrane phosphoinositide 3-phosphatase and tensin homolog 2)
- PI4K2B (phosphatidylinositol 4-kinase type 2 beta)
- PIK3C2A (phosphatidylinositol-4-phosphate 3-kinase catalytic subunit type 2 alpha)
- MTMR9 (myotubularin related protein 9)
- BMX (BMX non-receptor tyrosine kinase)

Identifier: GO:0046488
Synonyms: phosphatidylinositol metabolism; phosphoinositide metabolic process; phosphoinositide metabolism; PtdIns metabolic process; PtdIns metabolism
Parent terms: is a glycerophospholipid metabolic process
Child terms with annotated genes: phosphatidylinositol biosynthetic process (51); phosphatidylinositol catabolic process (3); phosphatidylinositol acyl-chain remodeling (6); phosphatidylinositol dephosphorylation (30)
